Phenotype: Nocturia
Species: Homo sapiens
Database: Human Phenotype Ontology gene annotations
Description: Abnormally increased production of urine during the night leading to an unusually frequent need to urinate.
Identifier: HP:0000017
Synonyms: Nycturia
Parent terms: is a Functional abnormality of the bladder

Genes with this phenotype in their diseases (17):
- CLCNKB (chloride voltage-gated channel Kb): Gitelman syndrome (ORPHA:358, occasional)
- CTSH (cathepsin H): Narcolepsy type 1 (ORPHA:2073, frequent)
- DBH (dopamine beta-hydroxylase): Dopamine beta-hydroxylase deficiency (ORPHA:230, occasional); orthostatic hypotension 1 (OMIM:223360, 4/6)
- HCRT (hypocretin neuropeptide precursor): Narcolepsy type 1 (ORPHA:2073, frequent)
- HLA-DQB1 (major histocompatibility complex, class II, DQ beta 1): Narcolepsy type 1 (ORPHA:2073, frequent)
- HLA-DRB1 (major histocompatibility complex, class II, DR beta 1): Narcolepsy type 1 (ORPHA:2073, frequent)
- MOG (myelin oligodendrocyte glycoprotein): Narcolepsy type 1 (ORPHA:2073, frequent)
- P2RY11 (purinergic receptor P2Y11): Narcolepsy type 1 (ORPHA:2073, frequent)
- PLA2G6 (phospholipase A2 group VI): autosomal recessive Parkinson disease 14 (OMIM:612953, 1/3)
- POLG (DNA polymerase gamma, catalytic subunit): Autosomal dominant progressive external ophthalmoplegia (ORPHA:254892, very rare)
- POLG2 (DNA polymerase gamma 2, accessory subunit): Autosomal dominant progressive external ophthalmoplegia (ORPHA:254892, very rare)
- RRM2B (ribonucleotide reductase regulatory TP53 inducible subunit M2B): Autosomal dominant progressive external ophthalmoplegia (ORPHA:254892, very rare)
- SLC12A3 (solute carrier family 12 member 3): Gitelman syndrome (OMIM:263800); Gitelman syndrome (ORPHA:358, occasional)
- SLC25A4 (solute carrier family 25 member 4): Autosomal dominant progressive external ophthalmoplegia (ORPHA:254892, very rare)
- TNFSF4 (TNF superfamily member 4): Narcolepsy type 1 (ORPHA:2073, frequent)
- TWNK (twinkle mtDNA helicase): Autosomal dominant progressive external ophthalmoplegia (ORPHA:254892, very rare)
- ZNF365 (zinc finger protein 365): Narcolepsy type 1 (ORPHA:2073, frequent)
